Relations of Homo sapiens C3AR1 in MSigDB transcription factor motif sets, through Pathway Commons

C3AR1 has its expression controlled by CEBPA; GATA1; JUN; ZHX2.